Organism: Escherichia coli K-12
Source: Gene Ontology annotations
Aspect: molecular function
Evidence codes: EXP inferred from experiment; IEA electronic annotation

Genes annotated directly (1):
- frmA: enables, EXP PMID:1731906; IEA

GO term: S-(hydroxymethyl)glutathione dehydrogenase (NADP+) activity
Catalysis of the reaction: S-(hydroxymethyl)glutathione + NADP+ = S-formylglutathione + NADPH + H+.
Identifier: GO:0106321
Parent terms: is a S-(hydroxymethyl)glutathione dehydrogenase [NAD(P)+] activity
